Relations of Homo sapiens NT5DC3 in MSigDB transcription factor motif sets, through Pathway Commons

NT5DC3 has its expression controlled by TCF3; ZEB1.